Compound: PD231297
Species: Homo sapiens
Database: Probes & Drugs

Targets (4):
- POLB (DNA polymerase beta): biochemical pActivity 4.1
- RORC (RAR related orphan receptor C): biochemical pActivity 4.75
- LMNA (lamin A/C): biochemical pActivity 7.25
- MAPT (microtubule associated protein tau): biochemical pActivity 4.95
